GO0015267 channel activity
Mus musculus, miEAA, miRWalk GO mature

microRNAs (13):
mmu-miR-30e-5p, mmu-miR-503-5p, mmu-miR-16-5p, mmu-miR-340-5p, mmu-miR-15a-5p, mmu-miR-34a-5p, mmu-miR-181a-1-3p, mmu-miR-210-3p, mmu-miR-195a-5p, mmu-miR-181a-5p, mmu-miR-449a-5p, mmu-miR-34c-5p, mmu-miR-497a-5p
